RNA polymerase III assembly
Saccharomyces cerevisiae S288C, Gene Ontology annotations

The aggregation, arrangement and bonding together of a set of components to form the eukaryotic RNA polymerase III complex.

Identifier: GO:1990115
Synonyms: DNA-directed RNA polymerase III complex assembly; RNA Polymerase III complex assembly
Parent terms: is a protein-containing complex assembly
Aspect: biological process
Evidence codes: IBA biological aspect of ancestor; IMP mutant phenotype

Genes annotated directly (3):
- BUD27 (prefoldin-like protein): involved in, IMP PMID:23459708; IBA
- GIM5 (Gim5p): involved in, IBA
- RBS1 (Rbs1p): involved in, IMP PMID:25605335
